Disease: Wilson-Turner syndrome
Species: Homo sapiens
Database: Orphanet rare diseases and associated genes
Description: Wilson-Turner syndrome (WTS) is a very rare X-linked multisystem genetic disease characterized by intellectual disability, truncal obesity, gynecomastia, hypogonadism, dysmorphic facial features, and short stature.
Identifier: ORPHA:3459
Parent terms: is a Syndromic obesity; is a Multiple congenital anomalies/dysmorphic syndrome-intellectual disability; is a Genetic multiple congenital anomalies/dysmorphic syndrome-intellectual disability

Associated genes (2):
- LAS1L (LAS1 like ribosome biogenesis factor): disease-causing germline mutation(s), PMID:25644381
- HDAC8 (histone deacetylase 8): disease-causing germline mutation(s) (loss of function), PMID:22889856
